Organism: Homo sapiens
Source: DisGeNET, all sources
Class: Disease or Syndrome

Score 0.3 or more (1):
SLC26A8

Score below 0.1, mostly text-mined (90):
BRD2, AR, AZF1, CFTR, PEX10, SOX5, TDRD7, SYCP3, USP26, MIR122, AOC1, ABL2, NR0B1, AKT1, AMH, ATM, RERE, AXL, DDR1, CD68, CREM, CYP19A1, DAZ1, DAZL, E2F1,
STX2, ESR2, ETV5, GAS6, GSTM1, GSTM3, GSTT1, HLA-DRA, LHB, MTHFR, MTRR, NPAS2, CLDN11, PGK2, PIK3CA, PIK3CB, PIK3CD, PIK3CG, PRM1, PRM2, SRSF4, SRSF6, SHBG, SOX10, SYCP1,
TACR3, TAF4B, TGFB1I1, TIMP1, SRSF9, PIWIL1, CDY2A, ADAMTS1, RNF14, SYCP2, TSBP1, PLK4, STAG3, RNPS1, ADAMTS5, MAST2, DNAH1, SPAG8, MYLIP, PILRA, DDX4, PARPBP, PRMT6, SIRPG, NXF2,
TEX15, BTNL2, ELOVL6, HSFY1, TDRD9, SPATA33, SIRPA, CMTM4, HSFY2, ZNF676, CDY2B, GDF6, SOHLH1, MIR15B, MIR429

Disease: Azoospermia, Nonobstructive
UMLS: C1847540
